# core promoter sequence-specific DNA binding

Organism: Homo sapiens
Source: miEAA, miRPathDB GO Molecular function mature

microRNAs (15):
- hsa-miR-30d-5p
- hsa-miR-140-5p
- hsa-miR-139-5p
- hsa-miR-200a-3p
- hsa-miR-34a-5p
- hsa-miR-449a
- hsa-miR-605-5p
- hsa-miR-615-3p
- hsa-miR-4520-3p
- hsa-miR-671-5p
- hsa-miR-223-3p
- hsa-miR-155-5p
- hsa-miR-513b-3p
- hsa-miR-191-5p
- hsa-miR-30c-5p
